# sebum secreting cell proliferation (GO:1990654)

Organism: Mus musculus
Source: miEAA, GO Annotations indirect mature

microRNAs (3):
- mmu-miR-30e-5p
- mmu-let-7b-5p
- mmu-miR-218-5p
